Curated Gene Ontology annotations of one organism
Evidence codes: ISS sequence or structural similarity

copper ion binding (molecular function, GO:0005507)
- PRNP (Major prion protein): enables, ISS

Golgi apparatus (cellular component, GO:0005794)
- PRNP: located in, ISS

membrane raft (cellular component, GO:0045121)
- PRNP: colocalizes with, ISS

plasma membrane (cellular component, GO:0005886)
- PRNP: located in, ISS
- MC1R (Melanocyte-stimulating hormone receptor): located in, ISS

Organism: Cercopithecus neglectus
